Gene set: MP_INCREASED_DIAMETER_OF_FEMUR
Species: Mus musculus
Database: MSigDB 2026.2.Mm, Mammalian Phenotype Ontology
Description: increased width of the cross-sectional distance that extends from one lateral edge of the femur, through its center and to the opposite lateral edge
Exact source: MP:0008158

Members (11):
Nbr1, Lrp4, Cnn1, Idua, Fgfr3, Tent5a, Npr2, Phex, Col2a1, Ank, Fgf9
